Organism: Homo sapiens
Source: Harmonizome dataset GO Biological Process Annotations 2023
Set type: biological process
Association: gene-biological process associations from curated gene annotations
Measurement: association by literature curation

Genes (7):
AVPR2 FLI1 GPI HPS4 NFE2 P2RY12 VWF

Gene set: hemostasis
The stopping of bleeding (loss of body fluid) or the arrest of the circulation to an organ or part. (Gene Ontology, GO_0007599)
Link: http://amigo.geneontology.org/amigo/term/GO_0007599
